Organism: Homo sapiens
Source: miEAA, KEGG mature

microRNAs (592):
hsa-let-7a-2-3p, hsa-let-7a-5p, hsa-let-7b-5p, hsa-let-7c-3p, hsa-let-7c-5p, hsa-let-7d-5p, hsa-let-7e-5p, hsa-let-7f-5p, hsa-let-7g-3p, hsa-let-7g-5p, hsa-let-7i-5p, hsa-miR-1-3p, hsa-miR-100-5p, hsa-miR-103a-3p, hsa-miR-106a-3p, hsa-miR-106a-5p, hsa-miR-106b-5p, hsa-miR-107, hsa-miR-10b-3p, hsa-miR-1182, hsa-miR-1184, hsa-miR-1200, hsa-miR-122-3p, hsa-miR-122-5p, hsa-miR-1225-3p,
hsa-miR-1226-3p, hsa-miR-1231, hsa-miR-1233-3p, hsa-miR-1234-3p, hsa-miR-1237-3p, hsa-miR-1237-5p, hsa-miR-124-3p, hsa-miR-1250-3p, hsa-miR-1251-5p, hsa-miR-126-5p, hsa-miR-1261, hsa-miR-1266-3p, hsa-miR-127-5p, hsa-miR-1271-3p, hsa-miR-1275, hsa-miR-1276, hsa-miR-1277-5p, hsa-miR-1279, hsa-miR-1285-5p, hsa-miR-1289, hsa-miR-129-5p, hsa-miR-1296-3p, hsa-miR-1301-3p, hsa-miR-1304-3p, hsa-miR-1304-5p,
hsa-miR-1306-5p, hsa-miR-130a-3p, hsa-miR-130b-3p, hsa-miR-130b-5p, hsa-miR-132-3p, hsa-miR-1321, hsa-miR-1324, hsa-miR-133a-5p, hsa-miR-134-5p, hsa-miR-136-5p, hsa-miR-137-3p, hsa-miR-138-5p, hsa-miR-139-3p, hsa-miR-140-3p, hsa-miR-143-3p, hsa-miR-143-5p, hsa-miR-144-3p, hsa-miR-145-3p, hsa-miR-145-5p, hsa-miR-1468-3p, hsa-miR-149-5p, hsa-miR-150-5p, hsa-miR-152-5p, hsa-miR-153-3p, hsa-miR-153-5p,
hsa-miR-155-5p, hsa-miR-15a-5p, hsa-miR-15b-5p, hsa-miR-16-1-3p, hsa-miR-16-5p, hsa-miR-17-5p, hsa-miR-1827, hsa-miR-183-5p, hsa-miR-186-3p, hsa-miR-186-5p, hsa-miR-188-3p, hsa-miR-18a-3p, hsa-miR-18a-5p, hsa-miR-190a-3p, hsa-miR-1913, hsa-miR-192-5p, hsa-miR-193b-3p, hsa-miR-194-5p, hsa-miR-195-5p, hsa-miR-196a-3p, hsa-miR-196a-5p, hsa-miR-197-3p, hsa-miR-1976, hsa-miR-199a-3p, hsa-miR-19a-3p,
hsa-miR-19a-5p, hsa-miR-19b-1-5p, hsa-miR-19b-2-5p, hsa-miR-19b-3p, hsa-miR-202-3p, hsa-miR-2052, hsa-miR-20a-5p, hsa-miR-20b-5p, hsa-miR-210-3p, hsa-miR-2115-3p, hsa-miR-2115-5p, hsa-miR-215-5p, hsa-miR-218-5p, hsa-miR-219a-1-3p, hsa-miR-219a-2-3p, hsa-miR-219b-3p, hsa-miR-222-3p, hsa-miR-222-5p, hsa-miR-223-5p, hsa-miR-2276-3p, hsa-miR-2276-5p, hsa-miR-2392, hsa-miR-23a-5p, hsa-miR-23b-3p, hsa-miR-23b-5p,
hsa-miR-24-3p, hsa-miR-2467-5p, hsa-miR-25-3p, hsa-miR-26a-5p, hsa-miR-26b-5p, hsa-miR-27b-3p, hsa-miR-2909, hsa-miR-296-3p, hsa-miR-299-5p, hsa-miR-29a-3p, hsa-miR-29b-1-5p, hsa-miR-29b-2-5p, hsa-miR-301a-3p, hsa-miR-301b-3p, hsa-miR-302a-3p, hsa-miR-302b-3p, hsa-miR-302c-3p, hsa-miR-302d-3p, hsa-miR-302e, hsa-miR-3065-3p, hsa-miR-3074-3p, hsa-miR-30a-5p, hsa-miR-30b-5p, hsa-miR-30c-5p, hsa-miR-30d-5p,
hsa-miR-30e-5p, hsa-miR-31-5p, hsa-miR-3118, hsa-miR-3133, hsa-miR-3135a, hsa-miR-3135b, hsa-miR-3136-5p, hsa-miR-3144-3p, hsa-miR-3145-3p, hsa-miR-3151-3p, hsa-miR-3152-5p, hsa-miR-3154, hsa-miR-3159, hsa-miR-3162-5p, hsa-miR-3166, hsa-miR-3185, hsa-miR-3188, hsa-miR-3190-5p, hsa-miR-3198, hsa-miR-3199, hsa-miR-3200-3p, hsa-miR-320a-3p, hsa-miR-324-3p, hsa-miR-324-5p, hsa-miR-329-3p,
hsa-miR-331-3p, hsa-miR-331-5p, hsa-miR-335-5p, hsa-miR-339-5p, hsa-miR-33a-5p, hsa-miR-342-3p, hsa-miR-346, hsa-miR-34a-5p, hsa-miR-3605-5p, hsa-miR-3606-5p, hsa-miR-361-5p, hsa-miR-3611, hsa-miR-3614-5p, hsa-miR-3616-5p, hsa-miR-362-3p, hsa-miR-3649, hsa-miR-3650, hsa-miR-3652, hsa-miR-365a-5p, hsa-miR-365b-5p, hsa-miR-3664-3p, hsa-miR-3666, hsa-miR-3680-3p, hsa-miR-3688-3p, hsa-miR-371a-5p,
hsa-miR-371b-5p, hsa-miR-372-3p, hsa-miR-372-5p, hsa-miR-373-3p, hsa-miR-373-5p, hsa-miR-374c-3p, hsa-miR-376a-5p, hsa-miR-377-5p, hsa-miR-378a-5p, hsa-miR-380-5p, hsa-miR-3918, hsa-miR-3925-3p, hsa-miR-3926, hsa-miR-3929, hsa-miR-3941, hsa-miR-3945, hsa-miR-3975, hsa-miR-3976, hsa-miR-3977, hsa-miR-411-5p, hsa-miR-423-3p, hsa-miR-424-5p, hsa-miR-4253, hsa-miR-4257, hsa-miR-4260,
hsa-miR-4263, hsa-miR-4266, hsa-miR-4279, hsa-miR-4287, hsa-miR-4288, hsa-miR-4294, hsa-miR-4295, hsa-miR-4307, hsa-miR-4309, hsa-miR-4311, hsa-miR-4323, hsa-miR-4324, hsa-miR-4325, hsa-miR-4328, hsa-miR-4330, hsa-miR-4427, hsa-miR-4430, hsa-miR-4432, hsa-miR-4433a-3p, hsa-miR-4436b-5p, hsa-miR-4438, hsa-miR-4439, hsa-miR-4445-5p, hsa-miR-4446-3p, hsa-miR-4447,
hsa-miR-4453, hsa-miR-4458, hsa-miR-4469, hsa-miR-4472, hsa-miR-4476, hsa-miR-4477a, hsa-miR-4478, hsa-miR-4481, hsa-miR-4488, hsa-miR-4492, hsa-miR-4495, hsa-miR-4498, hsa-miR-4499, hsa-miR-4500, hsa-miR-450a-2-3p, hsa-miR-450b-5p, hsa-miR-4511, hsa-miR-4513, hsa-miR-4514, hsa-miR-451b, hsa-miR-4524a-3p, hsa-miR-4524b-3p, hsa-miR-4525, hsa-miR-4534, hsa-miR-4538,
hsa-miR-454-3p, hsa-miR-455-3p, hsa-miR-455-5p, hsa-miR-4642, hsa-miR-4643, hsa-miR-4645-3p, hsa-miR-4645-5p, hsa-miR-4649-3p, hsa-miR-4653-3p, hsa-miR-466, hsa-miR-4665-5p, hsa-miR-4673, hsa-miR-4676-5p, hsa-miR-4678, hsa-miR-4685-3p, hsa-miR-4692, hsa-miR-4693-3p, hsa-miR-4695-3p, hsa-miR-4695-5p, hsa-miR-4696, hsa-miR-4697-5p, hsa-miR-4704-3p, hsa-miR-4707-3p, hsa-miR-4708-5p, hsa-miR-4709-3p,
hsa-miR-4716-5p, hsa-miR-4720-5p, hsa-miR-4722-3p, hsa-miR-4723-5p, hsa-miR-4728-3p, hsa-miR-4731-5p, hsa-miR-4732-3p, hsa-miR-4739, hsa-miR-4745-5p, hsa-miR-4750-3p, hsa-miR-4753-5p, hsa-miR-4756-3p, hsa-miR-4756-5p, hsa-miR-4757-5p, hsa-miR-4760-3p, hsa-miR-4760-5p, hsa-miR-4762-5p, hsa-miR-4768-3p, hsa-miR-4770, hsa-miR-4772-3p, hsa-miR-4779, hsa-miR-4786-3p, hsa-miR-4789-3p, hsa-miR-4789-5p, hsa-miR-4790-3p,
hsa-miR-4790-5p, hsa-miR-4795-5p, hsa-miR-4799-3p, hsa-miR-4802-5p, hsa-miR-483-5p, hsa-miR-484, hsa-miR-485-5p, hsa-miR-488-5p, hsa-miR-492, hsa-miR-493-3p, hsa-miR-493-5p, hsa-miR-494-3p, hsa-miR-497-5p, hsa-miR-498-5p, hsa-miR-4999-3p, hsa-miR-5001-5p, hsa-miR-5002-5p, hsa-miR-5008-3p, hsa-miR-5008-5p, hsa-miR-501-5p, hsa-miR-5010-5p, hsa-miR-5011-5p, hsa-miR-504-3p, hsa-miR-505-5p, hsa-miR-507,
hsa-miR-508-5p, hsa-miR-5089-5p, hsa-miR-5091, hsa-miR-5092, hsa-miR-510-3p, hsa-miR-510-5p, hsa-miR-511-3p, hsa-miR-512-3p, hsa-miR-512-5p, hsa-miR-513a-5p, hsa-miR-513c-5p, hsa-miR-514b-5p, hsa-miR-515-5p, hsa-miR-516a-3p, hsa-miR-516b-3p, hsa-miR-517-5p, hsa-miR-5187-3p, hsa-miR-5192, hsa-miR-5193, hsa-miR-5196-3p, hsa-miR-5197-3p, hsa-miR-5197-5p, hsa-miR-519d-3p, hsa-miR-519e-5p, hsa-miR-520a-3p,
hsa-miR-520b-3p, hsa-miR-520c-3p, hsa-miR-520d-3p, hsa-miR-520d-5p, hsa-miR-520e-3p, hsa-miR-520g-3p, hsa-miR-520h, hsa-miR-521, hsa-miR-524-5p, hsa-miR-526b-3p, hsa-miR-532-3p, hsa-miR-542-3p, hsa-miR-544a, hsa-miR-544b, hsa-miR-548a-5p, hsa-miR-548ab, hsa-miR-548ac, hsa-miR-548ad-5p, hsa-miR-548ae-5p, hsa-miR-548aj-5p, hsa-miR-548ak, hsa-miR-548am-5p, hsa-miR-548ap-5p, hsa-miR-548aq-5p, hsa-miR-548ar-5p,
hsa-miR-548as-5p, hsa-miR-548au-5p, hsa-miR-548av-5p, hsa-miR-548aw, hsa-miR-548ay-5p, hsa-miR-548b-3p, hsa-miR-548b-5p, hsa-miR-548bb-3p, hsa-miR-548bb-5p, hsa-miR-548c-5p, hsa-miR-548d-3p, hsa-miR-548d-5p, hsa-miR-548f-5p, hsa-miR-548g-5p, hsa-miR-548h-3p, hsa-miR-548h-5p, hsa-miR-548i, hsa-miR-548j-5p, hsa-miR-548k, hsa-miR-548l, hsa-miR-548n, hsa-miR-548o-5p, hsa-miR-548s, hsa-miR-548u, hsa-miR-548w,
hsa-miR-548x-5p, hsa-miR-548y, hsa-miR-548z, hsa-miR-550a-3-5p, hsa-miR-550a-5p, hsa-miR-550b-2-5p, hsa-miR-551b-5p, hsa-miR-557, hsa-miR-5571-5p, hsa-miR-5572, hsa-miR-5580-3p, hsa-miR-5580-5p, hsa-miR-5588-5p, hsa-miR-5589-5p, hsa-miR-559, hsa-miR-562, hsa-miR-563, hsa-miR-5680, hsa-miR-5681b, hsa-miR-5694, hsa-miR-5696, hsa-miR-5697, hsa-miR-5698, hsa-miR-573, hsa-miR-574-5p,
hsa-miR-575, hsa-miR-579-3p, hsa-miR-580-3p, hsa-miR-583, hsa-miR-593-5p, hsa-miR-595, hsa-miR-597-3p, hsa-miR-603, hsa-miR-6070, hsa-miR-6077, hsa-miR-6086, hsa-miR-6088, hsa-miR-6089, hsa-miR-6131, hsa-miR-615-3p, hsa-miR-616-5p, hsa-miR-619-5p, hsa-miR-625-5p, hsa-miR-632, hsa-miR-633, hsa-miR-635, hsa-miR-642a-5p, hsa-miR-6499-3p, hsa-miR-6500-3p, hsa-miR-6501-3p,
hsa-miR-6504-3p, hsa-miR-6506-5p, hsa-miR-6509-3p, hsa-miR-6512-3p, hsa-miR-6514-5p, hsa-miR-660-3p, hsa-miR-664a-3p, hsa-miR-664b-3p, hsa-miR-665, hsa-miR-6720-5p, hsa-miR-6727-3p, hsa-miR-6729-3p, hsa-miR-6731-5p, hsa-miR-6734-3p, hsa-miR-6736-3p, hsa-miR-6737-3p, hsa-miR-6738-3p, hsa-miR-6744-3p, hsa-miR-6747-3p, hsa-miR-675-5p, hsa-miR-6751-5p, hsa-miR-6759-3p, hsa-miR-6760-5p, hsa-miR-6765-5p, hsa-miR-6768-3p,
hsa-miR-6774-5p, hsa-miR-6778-3p, hsa-miR-6780b-3p, hsa-miR-6787-3p, hsa-miR-6791-3p, hsa-miR-6793-3p, hsa-miR-6801-3p, hsa-miR-6803-5p, hsa-miR-6804-5p, hsa-miR-6807-5p, hsa-miR-6810-3p, hsa-miR-6814-5p, hsa-miR-6823-5p, hsa-miR-6825-5p, hsa-miR-6829-3p, hsa-miR-6832-5p, hsa-miR-6836-3p, hsa-miR-6838-5p, hsa-miR-6845-3p, hsa-miR-6846-3p, hsa-miR-6846-5p, hsa-miR-6847-5p, hsa-miR-6848-5p, hsa-miR-6849-3p, hsa-miR-6854-5p,
hsa-miR-6855-3p, hsa-miR-6856-3p, hsa-miR-6857-3p, hsa-miR-6859-3p, hsa-miR-6862-5p, hsa-miR-6863, hsa-miR-6866-5p, hsa-miR-6867-3p, hsa-miR-6867-5p, hsa-miR-6868-3p, hsa-miR-6869-5p, hsa-miR-6870-5p, hsa-miR-6875-3p, hsa-miR-6876-5p, hsa-miR-6878-3p, hsa-miR-6884-5p, hsa-miR-6889-3p, hsa-miR-6892-3p, hsa-miR-6894-5p, hsa-miR-7-5p, hsa-miR-7106-5p, hsa-miR-7107-5p, hsa-miR-7109-3p, hsa-miR-7109-5p, hsa-miR-7110-3p,
hsa-miR-7111-5p, hsa-miR-7113-3p, hsa-miR-7151-3p, hsa-miR-7157-3p, hsa-miR-7160-5p, hsa-miR-7161-5p, hsa-miR-7162-3p, hsa-miR-7162-5p, hsa-miR-744-5p, hsa-miR-758-5p, hsa-miR-759, hsa-miR-762, hsa-miR-765, hsa-miR-766-3p, hsa-miR-767-5p, hsa-miR-770-5p, hsa-miR-7703, hsa-miR-7843-3p, hsa-miR-7852-3p, hsa-miR-7855-5p, hsa-miR-7978, hsa-miR-8052, hsa-miR-8054, hsa-miR-8055, hsa-miR-8061,
hsa-miR-8069, hsa-miR-8082, hsa-miR-8085, hsa-miR-8087, hsa-miR-8485, hsa-miR-873-3p, hsa-miR-877-3p, hsa-miR-877-5p, hsa-miR-891b, hsa-miR-9-5p, hsa-miR-92a-3p, hsa-miR-93-5p, hsa-miR-941, hsa-miR-942-5p, hsa-miR-96-3p, hsa-miR-98-5p, hsa-miR-99a-5p

microRNA set: Nucleotide excision repair
